Organism: Rattus norvegicus
Source: Gene Ontology annotations
Aspect: biological process
Evidence codes: IEA electronic annotation; ISO sequence orthology

Genes annotated directly (1):
- Cebpb (CCAAT/enhancer binding protein beta): involved in, IEA; ISO

Further genes annotated to more specific terms (9):
- Ager (advanced glycosylation end product-specific receptor)
- Cd40lg (CD40 ligand)
- Clec12a (C-type lectin domain family 12, member A)
- Hmgb1 (high mobility group box 1)
- Lgals5 (galectin 5)
- RT1-M3-1 (RT1 class Ib, locus M3, gene 1)
- Tmem176a (transmembrane protein 176A)
- Tmem176b (transmembrane protein 176B)
- Zbtb46 (zinc finger and BTB domain containing 46)

GO term: regulation of dendritic cell differentiation
Any process that modulates the frequency, rate or extent of dendritic cell differentiation.
Identifier: GO:2001198
Parent terms: is a regulation of leukocyte differentiation
Regulates: regulates dendritic cell differentiation
Child terms with annotated genes: negative regulation of dendritic cell differentiation (5); positive regulation of dendritic cell differentiation (5)
